negative regulation of microtubule depolymerization
Mus musculus, Gene Ontology annotations

Any process that stops, prevents, or reduces the frequency, rate or extent of microtubule depolymerization; prevention of depolymerization of a microtubule can result from binding by 'capping' at the plus end (e.g. by interaction with another cellular protein of structure) or by exposing microtubules to a stabilizing drug such as taxol.

Identifier: GO:0007026
Synonyms: down regulation of microtubule depolymerization; down-regulation of microtubule depolymerization; downregulation of microtubule depolymerization; microtubule stabilization; negative regulation of microtubule disassembly
Parent terms: is a negative regulation of microtubule polymerization or depolymerization; is a regulation of microtubule depolymerization; is a negative regulation of protein depolymerization; is a negative regulation of supramolecular fiber organization
Regulates: negatively regulates microtubule depolymerization
Aspect: biological process
Evidence codes: IBA biological aspect of ancestor; IDA direct assay; IEA electronic annotation; IGI genetic interaction; IMP mutant phenotype; ISO sequence orthology; ISS sequence or structural similarity; TAS traceable author statement

Genes annotated directly (29):
- Bmerb1 (bMERB domain containing 1): acts upstream of or within, IMP (occurs in CNS neuron (sensu Vertebrata); occurs in cerebral cortex; negatively regulates microtubule depolymerization) PMID:25099998 | involved in, IBA
- Nav3 (neuron navigator 3): involved in, ISO
- Rp1 (retinitis pigmentosa 1 (human)): involved in, TAS PMID:23281133
- Eml4 (echinoderm microtubule associated protein like 4): acts upstream of or within, IMP PMID:17196341
- Hdgfl3 (HDGF like 3): involved in, IDA PMID:19237540
- Gas2l2 (growth arrest-specific 2 like 2): involved in, ISS; ISO
- Hdac6 (histone deacetylase 6): acts upstream of or within, IDA PMID:12486003
- Map6d1 (MAP6 domain containing 1): acts upstream of or within, IDA PMID:16837464
- Clasp2 (CLIP associating protein 2): acts upstream of or within, IDA PMID:11290329; IMP (negatively regulates microtubule depolymerization) PMID:17113391 | involved in, ISO; IEA
- Mid1 (midline 1): acts upstream of or within, IGI with Mid1ip1 PMID:15070402
- Apc (APC, WNT signaling pathway regulator): acts upstream of or within, IMP (negatively regulates microtubule depolymerization) PMID:16525027; ISO | involved in, ISS; IBA; ISO
- Cib1 (calcium and integrin binding 1): involved in, ISS; ISO
- Wdr47 (WD repeat domain 47): acts upstream of or within, IMP PMID:29078390
- Fgf13 (fibroblast growth factor 13): involved in, IMP PMID:22726441
- Arhgef2 (Rho/Rac guanine nucleotide exchange factor 2): involved in, ISS; IEA; ISO
- Clasp1 (CLIP associating protein 1): acts upstream of or within, IDA PMID:11290329 | involved in, IEA; ISO
- Ckap2l (cytoskeleton associated protein 2-like): acts upstream of or within, IDA PMID:24260314
- Trim54 (tripartite motif-containing 54): acts upstream of or within, IDA PMID:10953002
- Map1b (microtubule-associated protein 1B): involved in, ISO; IEA
- Map1a (microtubule-associated protein 1 A): involved in, ISO
- Gas2l1 (growth arrest-specific 2 like 1): involved in, ISO; ISS PMID:12584248
- Map2 (microtubule-associated protein 2): involved in, ISO
- Diaph3 (diaphanous related formin 3): acts upstream of or within, IDA PMID:18458159; IMP PMID:18458159
- Ckap2 (cytoskeleton associated protein 2): acts upstream of or within, IDA PMID:16061649; IDA PMID:35029146 | involved in, IBA
- Mid1ip1 (Mid1 interacting protein 1 (gastrulation specific G12-like (zebrafish))): acts upstream of or within, IGI with Mid1 PMID:15070402
- Ccdc88c (coiled-coil domain containing 88C): acts upstream of or within, IMP PMID:33929515
- Bbof1 (basal body orientation factor 1): acts upstream of or within, IMP PMID:37494937
- Specc1l (sperm antigen with calponin homology and coiled-coil domains 1-like): acts upstream of or within, IDA PMID:21703590
- Spef1 (sperm flagellar 1): involved in, IDA PMID:16206169

Genes annotated directly: involved in, IBA (4):
Camsap2, Camsap1, Apc2, Camsap3

Genes annotated directly: involved in, IEA; ISO (6):
Atxn7 Katnb1 Stmn2 Taok1 Tpx2 Ttbk2
